PD217388
Homo sapiens, Probes & Drugs

Targets (4):
- CA12 (carbonic anhydrase 12): biochemical pActivity 8.47
- CA1 (carbonic anhydrase 1): biochemical pActivity 8.01
- CA2 (carbonic anhydrase 2): biochemical pActivity 8.19
- CA9 (carbonic anhydrase 9): biochemical pActivity 8.92
